Diclofenac Action Pathway
Mus musculus, PathWhiz, Enrichment Map gene sets

Identifier: PW000135
Note: members projected from human orthologs

Genes (28):
Akr1c18 Alox12 Alox12b Alox15 Alox5 Alox8 Cbr1 Cyp2b10 Cyp2c65 Cyp2e1 Cyp2j6 Cyp2u1 Cyp4a32 Cyp4f15 Cyp4f17 Cyp4f18 Ephx2 Ggt1 Gpx1 Lta4h Ltc4s Prxl2b Ptgds Ptges Ptgis
Ptgs1 Ptgs2 Tbxas1
